# Cirsimaritin

Organism: Homo sapiens
Source: DSigDB
Evidence: PubChem bioassay activity

Targets (6):
- EIF4G1 (eukaryotic translation initiation factor 4 gamma 1)
- FGF22 (fibroblast growth factor 22)
- GBA1 (glucosylceramidase beta 1): Potency 10.0 uM
- GFER (growth factor, augmenter of liver regeneration)
- NCF1 (neutrophil cytosolic factor 1)
- TDP1 (tyrosyl-DNA phosphodiesterase 1): Potency 18.3564 uM
